# MP:0001739 abnormal adrenal gland secretion

Organism: Mus musculus
Source: Enrichr library MGI Mammalian Phenotype 2017
Set type: genes associated with a phenotype

Genes (14):
Tlr2, Vav2, Itsn1, Rcan1, Lrrk2, Anxa1, Foxa1, Chgb, Slc23a2, Snapin, Crh, Chga, Cadps, Egln3
